# replication fork processing (GO:0031297)

Organism: Homo sapiens
Source: miEAA, GO Annotations indirect mature

microRNAs (528):
hsa-let-7b-5p hsa-let-7c-5p hsa-let-7f-5p hsa-miR-1-3p hsa-miR-101-3p hsa-miR-103a-3p hsa-miR-107 hsa-miR-1183 hsa-miR-1203 hsa-miR-1207-5p hsa-miR-1208 hsa-miR-122-3p hsa-miR-1224-3p hsa-miR-1227-3p hsa-miR-1228-3p hsa-miR-124-3p hsa-miR-1247-3p hsa-miR-1252-5p hsa-miR-125b-5p hsa-miR-1264 hsa-miR-1266-3p hsa-miR-1271-3p hsa-miR-1273h-5p hsa-miR-128-3p hsa-miR-1281
hsa-miR-1286 hsa-miR-129-5p hsa-miR-1290 hsa-miR-1295b-3p hsa-miR-1297 hsa-miR-1301-5p hsa-miR-1304-3p hsa-miR-130b-3p hsa-miR-132-3p hsa-miR-136-5p hsa-miR-142-3p hsa-miR-144-3p hsa-miR-146a-5p hsa-miR-149-3p hsa-miR-149-5p hsa-miR-153-5p hsa-miR-154-5p hsa-miR-155-5p hsa-miR-15a-5p hsa-miR-15b-5p hsa-miR-16-1-3p hsa-miR-16-2-3p hsa-miR-16-5p hsa-miR-17-5p hsa-miR-182-5p
hsa-miR-1825 hsa-miR-1827 hsa-miR-185-5p hsa-miR-186-5p hsa-miR-18a-5p hsa-miR-1909-3p hsa-miR-190a-3p hsa-miR-191-5p hsa-miR-1910-3p hsa-miR-1915-3p hsa-miR-192-5p hsa-miR-193b-3p hsa-miR-193b-5p hsa-miR-195-5p hsa-miR-196a-5p hsa-miR-196b-5p hsa-miR-197-3p hsa-miR-1976 hsa-miR-199a-5p hsa-miR-199b-5p hsa-miR-200a-3p hsa-miR-200c-3p hsa-miR-20b-3p hsa-miR-21-5p hsa-miR-212-3p
hsa-miR-212-5p hsa-miR-214-5p hsa-miR-215-5p hsa-miR-216a-3p hsa-miR-216b-5p hsa-miR-218-5p hsa-miR-219a-1-3p hsa-miR-219a-2-3p hsa-miR-219b-3p hsa-miR-219b-5p hsa-miR-221-3p hsa-miR-222-5p hsa-miR-224-5p hsa-miR-2276-5p hsa-miR-23b-3p hsa-miR-24-3p hsa-miR-2467-3p hsa-miR-25-3p hsa-miR-2682-3p hsa-miR-26a-5p hsa-miR-26b-5p hsa-miR-27a-3p hsa-miR-27b-3p hsa-miR-296-3p hsa-miR-297
hsa-miR-301a-3p hsa-miR-302c-5p hsa-miR-3065-3p hsa-miR-3074-5p hsa-miR-30a-5p hsa-miR-30b-3p hsa-miR-3116 hsa-miR-3120-3p hsa-miR-3125 hsa-miR-3133 hsa-miR-3143 hsa-miR-3144-3p hsa-miR-3146 hsa-miR-3149 hsa-miR-3151-3p hsa-miR-3151-5p hsa-miR-3157-5p hsa-miR-3160-3p hsa-miR-3167 hsa-miR-3170 hsa-miR-3173-3p hsa-miR-3174 hsa-miR-3184-3p hsa-miR-3185 hsa-miR-3186-3p
hsa-miR-3190-5p hsa-miR-3192-3p hsa-miR-3192-5p hsa-miR-3199 hsa-miR-32-5p hsa-miR-320a-3p hsa-miR-320e hsa-miR-323a-5p hsa-miR-324-5p hsa-miR-328-3p hsa-miR-329-3p hsa-miR-329-5p hsa-miR-331-3p hsa-miR-335-5p hsa-miR-339-5p hsa-miR-340-3p hsa-miR-340-5p hsa-miR-342-5p hsa-miR-34a-5p hsa-miR-3606-3p hsa-miR-361-3p hsa-miR-3612 hsa-miR-3613-3p hsa-miR-3613-5p hsa-miR-3616-5p
hsa-miR-3617-3p hsa-miR-362-3p hsa-miR-3622a-5p hsa-miR-363-3p hsa-miR-3658 hsa-miR-365a-3p hsa-miR-365a-5p hsa-miR-365b-3p hsa-miR-365b-5p hsa-miR-3663-5p hsa-miR-3664-3p hsa-miR-3664-5p hsa-miR-3665 hsa-miR-367-3p hsa-miR-3672 hsa-miR-3675-3p hsa-miR-3681-3p hsa-miR-3685 hsa-miR-3689a-3p hsa-miR-3689b-3p hsa-miR-3689c hsa-miR-3689d hsa-miR-3692-3p hsa-miR-370-3p hsa-miR-3713
hsa-miR-371a-5p hsa-miR-371b-3p hsa-miR-371b-5p hsa-miR-372-5p hsa-miR-373-5p hsa-miR-374a-3p hsa-miR-374c-3p hsa-miR-375-3p hsa-miR-377-5p hsa-miR-378a-5p hsa-miR-378j hsa-miR-383-3p hsa-miR-383-5p hsa-miR-384 hsa-miR-3908 hsa-miR-3916 hsa-miR-3925-3p hsa-miR-3926 hsa-miR-3928-3p hsa-miR-3929 hsa-miR-3934-3p hsa-miR-3934-5p hsa-miR-3941 hsa-miR-424-5p hsa-miR-4252
hsa-miR-4257 hsa-miR-4267 hsa-miR-4268 hsa-miR-4271 hsa-miR-4274 hsa-miR-4279 hsa-miR-4282 hsa-miR-4286 hsa-miR-4290 hsa-miR-4294 hsa-miR-4299 hsa-miR-4300 hsa-miR-4307 hsa-miR-4310 hsa-miR-4311 hsa-miR-4321 hsa-miR-4325 hsa-miR-4327 hsa-miR-4423-3p hsa-miR-4426 hsa-miR-4427 hsa-miR-4448 hsa-miR-4453 hsa-miR-4454 hsa-miR-4456
hsa-miR-4464 hsa-miR-4465 hsa-miR-4476 hsa-miR-4477b hsa-miR-4478 hsa-miR-4485-5p hsa-miR-4487 hsa-miR-4499 hsa-miR-4504 hsa-miR-4511 hsa-miR-4533 hsa-miR-4537 hsa-miR-4538 hsa-miR-455-3p hsa-miR-4642 hsa-miR-4643 hsa-miR-4647 hsa-miR-4649-3p hsa-miR-466 hsa-miR-4662a-5p hsa-miR-4662b hsa-miR-4666a-5p hsa-miR-4667-3p hsa-miR-4668-3p hsa-miR-4668-5p
hsa-miR-4676-5p hsa-miR-4678 hsa-miR-4680-3p hsa-miR-4684-5p hsa-miR-4691-3p hsa-miR-4695-3p hsa-miR-4696 hsa-miR-4698 hsa-miR-4709-3p hsa-miR-4710 hsa-miR-4712-5p hsa-miR-4717-3p hsa-miR-4720-5p hsa-miR-4722-3p hsa-miR-4722-5p hsa-miR-4725-3p hsa-miR-4726-3p hsa-miR-4728-3p hsa-miR-4728-5p hsa-miR-4735-5p hsa-miR-4747-5p hsa-miR-4748 hsa-miR-4759 hsa-miR-4762-5p hsa-miR-4763-3p
hsa-miR-4772-3p hsa-miR-4775 hsa-miR-4779 hsa-miR-4786-5p hsa-miR-4789-3p hsa-miR-4789-5p hsa-miR-4795-5p hsa-miR-4799-3p hsa-miR-4803 hsa-miR-484 hsa-miR-485-5p hsa-miR-486-3p hsa-miR-490-3p hsa-miR-492 hsa-miR-493-3p hsa-miR-497-5p hsa-miR-498-5p hsa-miR-5000-5p hsa-miR-5002-5p hsa-miR-5003-3p hsa-miR-500b-3p hsa-miR-503-5p hsa-miR-505-3p hsa-miR-505-5p hsa-miR-508-5p
hsa-miR-5089-3p hsa-miR-5089-5p hsa-miR-510-5p hsa-miR-513a-3p hsa-miR-513c-3p hsa-miR-513c-5p hsa-miR-514b-5p hsa-miR-515-5p hsa-miR-5195-5p hsa-miR-5196-5p hsa-miR-5197-3p hsa-miR-519a-3p hsa-miR-519b-3p hsa-miR-519c-3p hsa-miR-519d-5p hsa-miR-519e-5p hsa-miR-541-3p hsa-miR-542-3p hsa-miR-548ac hsa-miR-548ae-3p hsa-miR-548ag hsa-miR-548ah-3p hsa-miR-548ai hsa-miR-548aj-3p hsa-miR-548am-3p
hsa-miR-548aq-3p hsa-miR-548as-3p hsa-miR-548at-5p hsa-miR-548az-5p hsa-miR-548b-3p hsa-miR-548ba hsa-miR-548bb-3p hsa-miR-548c-3p hsa-miR-548d-3p hsa-miR-548h-3p hsa-miR-548j-3p hsa-miR-548l hsa-miR-548n hsa-miR-548q hsa-miR-548s hsa-miR-548t-5p hsa-miR-548u hsa-miR-548x-3p hsa-miR-548z hsa-miR-550a-3-5p hsa-miR-550a-5p hsa-miR-550b-3p hsa-miR-552-5p hsa-miR-5571-3p hsa-miR-558
hsa-miR-5580-3p hsa-miR-5580-5p hsa-miR-5582-5p hsa-miR-5583-3p hsa-miR-5584-5p hsa-miR-5588-5p hsa-miR-5591-5p hsa-miR-564 hsa-miR-5681b hsa-miR-5690 hsa-miR-5692a hsa-miR-5694 hsa-miR-5695 hsa-miR-570-5p hsa-miR-5700 hsa-miR-571 hsa-miR-573 hsa-miR-575 hsa-miR-580-5p hsa-miR-589-3p hsa-miR-590-3p hsa-miR-592 hsa-miR-597-5p hsa-miR-603 hsa-miR-605-5p
hsa-miR-6073 hsa-miR-6076 hsa-miR-6077 hsa-miR-6081 hsa-miR-6083 hsa-miR-6086 hsa-miR-6090 hsa-miR-615-3p hsa-miR-616-5p hsa-miR-619-5p hsa-miR-624-3p hsa-miR-6499-3p hsa-miR-650 hsa-miR-6502-5p hsa-miR-6505-5p hsa-miR-6506-5p hsa-miR-6511a-5p hsa-miR-6514-3p hsa-miR-6516-3p hsa-miR-6516-5p hsa-miR-652-3p hsa-miR-654-3p hsa-miR-654-5p hsa-miR-657 hsa-miR-658
hsa-miR-660-3p hsa-miR-665 hsa-miR-6721-5p hsa-miR-6722-3p hsa-miR-6726-5p hsa-miR-6727-3p hsa-miR-6729-3p hsa-miR-6736-3p hsa-miR-6746-5p hsa-miR-6747-3p hsa-miR-675-3p hsa-miR-6764-3p hsa-miR-6764-5p hsa-miR-6767-3p hsa-miR-6769a-5p hsa-miR-6769b-5p hsa-miR-6771-3p hsa-miR-6771-5p hsa-miR-6772-3p hsa-miR-6778-3p hsa-miR-6779-5p hsa-miR-6780a-5p hsa-miR-6780b-5p hsa-miR-6781-3p hsa-miR-6783-5p
hsa-miR-6785-5p hsa-miR-6787-3p hsa-miR-6789-3p hsa-miR-6790-3p hsa-miR-6797-3p hsa-miR-6799-5p hsa-miR-6807-5p hsa-miR-6808-5p hsa-miR-6811-3p hsa-miR-6813-3p hsa-miR-6816-3p hsa-miR-6819-3p hsa-miR-6821-3p hsa-miR-6824-3p hsa-miR-6827-3p hsa-miR-6827-5p hsa-miR-6834-3p hsa-miR-6835-3p hsa-miR-6838-5p hsa-miR-6839-5p hsa-miR-6840-3p hsa-miR-6843-3p hsa-miR-6847-3p hsa-miR-6848-3p hsa-miR-6849-3p
hsa-miR-6851-5p hsa-miR-6855-5p hsa-miR-6858-3p hsa-miR-6859-5p hsa-miR-6864-3p hsa-miR-6866-5p hsa-miR-6871-5p hsa-miR-6872-3p hsa-miR-6876-5p hsa-miR-6877-3p hsa-miR-6881-3p hsa-miR-6882-5p hsa-miR-6883-5p hsa-miR-6884-5p hsa-miR-6890-3p hsa-miR-6890-5p hsa-miR-6891-5p hsa-miR-6893-3p hsa-miR-6893-5p hsa-miR-6894-5p hsa-miR-6895-3p hsa-miR-7-1-3p hsa-miR-7-2-3p hsa-miR-7106-5p hsa-miR-7154-3p
hsa-miR-7157-5p hsa-miR-7160-5p hsa-miR-7161-5p hsa-miR-744-5p hsa-miR-764 hsa-miR-765 hsa-miR-766-3p hsa-miR-766-5p hsa-miR-767-3p hsa-miR-769-5p hsa-miR-770-5p hsa-miR-7703 hsa-miR-7846-3p hsa-miR-7847-3p hsa-miR-7850-5p hsa-miR-7851-3p hsa-miR-7854-3p hsa-miR-7855-5p hsa-miR-7856-5p hsa-miR-7975 hsa-miR-7977 hsa-miR-7978 hsa-miR-8052 hsa-miR-8063 hsa-miR-8066
hsa-miR-8078 hsa-miR-8080 hsa-miR-8084 hsa-miR-8087 hsa-miR-8485 hsa-miR-873-5p hsa-miR-874-3p hsa-miR-874-5p hsa-miR-875-5p hsa-miR-876-3p hsa-miR-876-5p hsa-miR-877-3p hsa-miR-877-5p hsa-miR-889-3p hsa-miR-890 hsa-miR-891a-3p hsa-miR-9-5p hsa-miR-920 hsa-miR-921 hsa-miR-92a-1-5p hsa-miR-92a-2-5p hsa-miR-92a-3p hsa-miR-92b-3p hsa-miR-93-3p hsa-miR-93-5p
hsa-miR-940 hsa-miR-96-3p hsa-miR-96-5p
